phospholamban complex
Homo sapiens, Gene Ontology annotations

A protein complex found as a homopentamer of the phospholamban (PLN) protein in the sarcoplasmic reticulum (SR) membrane of cardiomyocytes. Cardiac PLN is a main determinant of muscle contraction and relaxation, by regulating intracellular calcium levels.

Identifier: GO:1990629
Synonyms: cardiac phospholamban complex
Parent terms: is a membrane protein complex; is a endoplasmic reticulum protein-containing complex; part of sarcoplasmic reticulum membrane
Aspect: cellular component
Evidence codes: IPI physical interaction

Genes annotated directly (1):
- PLN (phospholamban): part of, IPI PMID:16043693
